mitotic cell cycle
Aspergillus nidulans FGSC A4, Gene Ontology annotations

Progression through the phases of the mitotic cell cycle, the most common eukaryotic cell cycle, which canonically comprises four successive phases called G1, S, G2, and M and includes replication of the genome and the subsequent segregation of chromosomes into daughter cells. In some variant cell cycles nuclear replication or nuclear division may not be followed by cell division, or G1 and G2 phases may be absent.

Identifier: GO:0000278
Parent terms: is a cell cycle
Child terms with annotated genes: mitotic cell cycle process (153)
Aspect: biological process
Evidence codes: IBA biological aspect of ancestor; IEA electronic annotation; IGI genetic interaction; IMP mutant phenotype

Genes annotated directly (3):
- sudA: acts upstream of or within, IGI with AspGD:ASPL0000065875 PMID:8849887; IMP PMID:8849887
- mipA: involved in, IBA; IEA | acts upstream of or within, IMP PMID:2194669
- ANIA_07296 (protein bimD): acts upstream of or within, IMP PMID:8375649

Genes annotated directly: involved in, IBA (26):
- ANIA_00911 (anaphase promoting complex subunit DOC1)
- ANIA_01005 (protein gcpF)
- ANIA_01674 (uncharacterized protein)
- ANIA_02054 (uncharacterized protein)
- ANIA_02176 (protein gcpD)
- ANIA_04527 (SANT/Myb-like DNA-binding domain-containing protein)
- ANIA_04867 (protein gcpC)
- ANIA_05082 (uncharacterized protein)
- ANIA_05476 (SANT/Myb-like DNA-binding domain-containing protein)
- ANIA_05873 (protein gcpB)
- ANIA_06446 (protein cicD)
- ANIA_08120 (protein gcpE)
- ANIA_08377 (uncharacterized protein)
- ANIA_10627 (tubulin alpha chain)
- ANIA_10635 (chromatin-binding protein CTF4)
- ANIA_10643 (uncharacterized protein)
- atrA (protein kinase MEC1)
- basR
- benA
- flbD (protein flbD)
- pphA
- skpA (SCF ubiquitin ligase subunit skpA)
- tel1
- tubA
- tubB
- tubC

Genes annotated directly: involved in, IEA (11):
ANIA_00960 ANIA_01398 ANIA_02222 ANIA_03451 ANIA_04961 ANIA_06069 ANIA_06303 cdcA nimA rcoA stu1

Further genes annotated to more specific terms (138):
- acnA
- alpA (protein alpA)
- AN1361
- ANIA_00143 (DASH complex subunit DAD3 family protein)
- ANIA_00226 (putative ubiquitin conjugating enzyme (UbcC))
- ANIA_00228 (MCM DNA helicase complex subunit MCM6)
- ANIA_00253 (DNA topoisomerase 1)
- ANIA_00267 (putative calmodulin)
- ANIA_00326 (uncharacterized protein)
- ANIA_00556 (MRX complex nuclease subunit)
- ANIA_00696 (coiled-coil domain-containing protein MAD1)
- ANIA_00699 (cyclin-dependent serine/threonine-protein kinase cak1)
- ANIA_00715 (survivin)
- ANIA_00808 (Set1-mediated histone H3-K4 methylation subunit Swd1)
- ANIA_00872 (DNA replication initiation factor CDC45)
- ANIA_01221 (uncharacterized protein)
- ANIA_01237 (recombinase RAD51)
- ANIA_01424 (uncharacterized protein)
- ANIA_01545 (protein phosphatase 2A regulatory subunit CDC55)
- ANIA_01759 (uncharacterized protein)
- ANIA_02128 (putative microtubule associated protein (Ase1))
- ANIA_02137 (cyclin family protein)
- ANIA_02247 (uncharacterized protein)
- ANIA_02265 (protein ksp1)
- ANIA_02438 (GTPase GPN2)
- ANIA_02439 (protein sldB)
- ANIA_02447 (protein artE)
- ANIA_02491 (MCM DNA helicase complex subunit MCM2)
- ANIA_02511 (spindle checkpoint protein MAD2)
- ANIA_02686 (DASH complex subunit DAD1)
- ANIA_02886 (protein katA)
- ANIA_02927 (serine/threonine/tyrosine protein kinase MPS1)
- ANIA_02969 (replication factor C subunit 2)
- ANIA_03154 (protein rgdA)
- ANIA_03372 (protein scaA)
- ANIA_03445 (putative chitin synthase activator (Chs3))
- ANIA_03450 (serine/threonine protein kinase CDC7)
- ANIA_03619 (MRX complex DNA-binding subunit)
- ANIA_03710 (DASH complex subunit DAM1)
- ANIA_03795 (G1/S-specific cyclin)
- ANIA_03946 (protein kinase sldA)
- ANIA_04085 (protein phosphatase 2A structural subunit TPD3)
- ANIA_04265 (condensin subunit BRN1)
- ANIA_04369 (guanine nucleotide exchange factor)
- ANIA_04571 (uncharacterized protein)
- ANIA_04612 (DASH complex subunit SPC19)
- ANIA_04685 (putative RAS small monomeric GTPase (Rsr1))
- ANIA_04706 (type II myosin)
- ANIA_04778 (aminoalcoholphosphotransferase)
- ANIA_04804 (uncharacterized protein)
- ANIA_04935 (protein ran1)
- ANIA_04963 (formin-binding protein HOF1)
- ANIA_04996 (uncharacterized protein)
- ANIA_05115 (Cupin domain protein)
- ANIA_05403 (uncharacterized protein)
- ANIA_05405 (putative APSES transcription factor Xbp1)
- ANIA_05494 (serine/threonine protein kinase chkA)
- ANIA_05686 (tropomyosin tpmA)
- ANIA_05815 (aurora family serine/threonine-protein kinase)
- ANIA_05899 (condensin subunit SMC2)
- ANIA_06044 (cyclin-dependent serine/threonine protein kinase npkA)
- ANIA_06070 (MCM DNA helicase complex subunit MCM4)
- ANIA_06288 (protein mobA)
- ANIA_06300 (replication factor C subunit 5)
- ANIA_06323 (protein nudM)
- ANIA_06333 (uncharacterized protein)
- ANIA_06517 (replication factor C subunit 4)
- ANIA_06554 (histone H3 family protein)
- ANIA_06600 (Mis6 domain protein)
- ANIA_06616 (protein nuvG)
- ANIA_06715 (putative APSES transcription factor (MbpA))
- ANIA_06732 (putative cytokinesis EF-hand protein Cdc4)
- ANIA_06878 (uncharacterized protein)
- ANIA_06896 (BRCT domain protein)
- ANIA_07048 (putative chromosome segregation protein (Pcs1))
- ANIA_07325 (DNA-directed DNA polymerase delta POL3)
- ANIA_07499 (putative sister chromatid cohesion protein Mis4)
- ANIA_07563 (protein chkC)
- ANIA_07578 (uncharacterized protein)
- ANIA_07737 (serine/threonine protein kinase mek1)
- ANIA_08056 (condensin subunit YCG1)
- ANIA_08092 (uncharacterized protein)
- ANIA_08719 (DASH complex subunit HSK3 family protein)
- ANIA_08751 (serine/threonine-protein kinase sidB)
- ANIA_08831 (amphiphysin-like protein RVS161)
- ANIA_08876 (putative cell cycle checkpoint protein Rad17)
- ANIA_09302 (protein ffkK)
- ANIA_09424 (cyclin-dependent protein kinase regulatory subunit CKS1)
- ANIA_09435 (uncharacterized protein)
- ANIA_09463 (putative Ras GTPase activating protein)
- ANIA_09467 (protein phosphatase 2A regulatory subunit RTS1)
- ANIA_10137 (WD40 repeat domain-containing protein)
- ANIA_10225 (uncharacterized protein)
- ANIA_10258 (anaphase promoting complex subunit 2)
- ANIA_10307 (SH3 domain protein)
- ANIA_10497 (MCM DNA helicase complex subunit MCM3)
- ANIA_10755 (DNA-directed DNA polymerase alpha catalytic subunit POL1)
- ANIA_11104 (WASP family protein)
- ANIA_11344 (DASH complex subunit DAD4)
- bcp1
- bimA
- bimC
- bimE
- bimG
- cdc48 (AAA family ATPase CDC48)
- chsA (chitin synthase class I)
- cmkA
- cnaA
- hhtA (histone H3)
- kin1 (protein kin1)
- kipB (kinesin family protein kipB)
- klpA
- mus81
- myoA
- ndc80
- nimE (B-type cyclin nimE)
- nimT (tyrosine protein phosphatase nimT)
- nimX (cyclin-dependent serine/threonine-protein kinase nimX)
- npl4 (nuclear protein localization protein 4)
- nudA (dynein heavy chain)
- nudE
- nudF (dynein regulator nudF)
- nudG (dynein light chain nudG)
- nuf2 (kinetochore-associated Ndc80 complex subunit NUF2)
- pfy1 (profilin)
- plkA (protein plkA)
- psf1
- rrd1
- rrd2
- sconB
- sepA
- sitA (protein sitA)
- sld2 (protein sld2)
- smc4 (condensin subunit SMC4)
- spt6 (chromatin-remodeling histone chaperone SPT6)
- ste20
- tvp38
- ubx1
